# Rarb (retinoic acid receptor, beta)

Organism: Mus musculus
Source: TFLink, small-scale evidence

Targets (29):
- Lgals12 (lectin, galactose binding, soluble 12): inferred by curator [TRED]; PMID 17202159
- Scd1 (stearoyl-Coenzyme A desaturase 1): chromatin immunoprecipitation assay, inferred by curator [GTRD, TRED]; PMID 27924024, 17202159
- Pitx2 (paired-like homeodomain transcription factor 2): inferred by curator [TRRUST]; PMID 20122913, 29087512
- Ctnnb1 (catenin beta 1): chromatin immunoprecipitation assay, inferred by curator [GTRD, TRED]; PMID 27924024, 17202159
- Rara (retinoic acid receptor, alpha): chromatin immunoprecipitation assay, inferred by curator [GTRD, TRED]; PMID 27924024, 17202159
- Tgm1 (transglutaminase 1, K polypeptide): inferred by curator [TRED]; PMID 17202159
- Col1a2 (collagen, type I, alpha 2): inferred by curator [TRED]; PMID 17202159
- Fli1 (Fli1 proto-oncogene, ETS transcription factor): inferred by curator [TRED]; PMID 17202159
- Flii (flightless I actin binding protein): inferred by curator [TRED]; PMID 17202159
- Tgfbr3 (transforming growth factor, beta receptor III): inferred by curator [TRED]; PMID 17202159
- Ncoa2 (nuclear receptor coactivator 2): chromatin immunoprecipitation assay, inferred by curator [GTRD, TRED]; PMID 27924024, 17202159
- Lamb1 (laminin B1): inferred by curator [TRED]; PMID 17202159
- Fas (Fas cell surface death receptor): inferred by curator [TRED]; PMID 17202159
- Tgm2 (transglutaminase 2, C polypeptide): inferred by curator [TRED]; PMID 17202159
- Hoxa1 (homeobox A1): inferred by curator [TRED]; PMID 17202159
- Jun (Jun proto-oncogene, AP-1 transcription factor subunit): inferred by curator [TRED, TRRUST]; PMID 1851295, 17202159, 29087512
- Grip1 (glutamate receptor interacting protein 1): inferred by curator [TRED]; PMID 17202159
- Pou5f1 (POU domain, class 5, transcription factor 1): inferred by curator [TRED]; PMID 17202159
- Cryab (crystallin, alpha B): inferred by curator [TRED]; PMID 17202159
- Mdk (midkine): chromatin immunoprecipitation assay, inferred by curator [GTRD, TRED]; PMID 27924024, 17202159
- Rarb (retinoic acid receptor, beta): chromatin immunoprecipitation assay, inferred by curator [GTRD, TRED]; PMID 27924024, 17202159
- Ucp1 (uncoupling protein 1 (mitochondrial, proton carrier)): inferred by curator [TRED]; PMID 17202159
- Npdc1 (neural proliferation, differentiation and control 1): inferred by curator [TRED]; PMID 17202159
- Pcp2 (Purkinje cell protein 2 (L7)): inferred by curator [TRED]; PMID 17202159
- Nkx2-1 (NK2 homeobox 1): inferred by curator [TRED]; PMID 17202159
- H1f0 (H1.0 linker histone): inferred by curator [TRED]; PMID 17202159
- Cnot9 (CCR4-NOT transcription complex, subunit 9): chromatin immunoprecipitation assay, inferred by curator [GTRD, TRED]; PMID 27924024, 17202159
- Pck1 (phosphoenolpyruvate carboxykinase 1, cytosolic): chromatin immunoprecipitation assay, inferred by curator [GTRD, TRED]; PMID 27924024, 17202159
- Trh (thyrotropin releasing hormone): inferred by curator [TRED]; PMID 17202159
